syndactyly type 4
Xenopus tropicalis, Alliance of Genome Resources disease annotations

A syndactyly characterized by complete bilateral syndactyly involving all digits 1 to 5 that has material basis in heterozygous mutation of a SHH regulatory element in intron 5 of the LMBR1 gene on chromosome 7q36.3.

Identifier: DOID:0111818
Synonyms: Haas type polysyndactyly; Haas type syndactyly; SD4; SDTY4; syndactyly type IV
Parent terms: is a autosomal dominant disease; is a syndactyly; is a polydactyly
Evidence codes: IEA electronic annotation

Associated genes (2):
- lmbr1 (limb development membrane protein 1): implicated via orthology, IEA based on LMBR1 (Hsa)
- shh (sonic hedgehog): implicated via orthology, IEA based on SHH (Hsa)
